GO term: protein localization to Golgi membrane
Species: Macaca mulatta
Database: Gene Ontology annotations
Description: A process in which a protein is transported to, or maintained in, a location within a Golgi membrane.
Identifier: GO:1903292
Synonyms: protein localisation in Golgi membrane; protein localisation to Golgi membrane; protein localization in Golgi membrane
Parent terms: is a protein localization to Golgi apparatus; is a protein localization to membrane
Aspect: biological process
Evidence codes: IBA biological aspect of ancestor; IEA electronic annotation

Genes annotated directly (6):
- ARF1 (ADP ribosylation factor 1): involved in, IEA
- ARL5A (ADP ribosylation factor like GTPase 5A): involved in, IEA; IBA
- ARL5B (ADP ribosylation factor like GTPase 5B): involved in, IBA; IEA
- RAB41 (RAB41, member RAS oncogene family): involved in, IBA
- RAB6A (RAB6A, member RAS oncogene family): involved in, IEA
- RAB6B (RAB6B, member RAS oncogene family): involved in, IBA; IEA
